Compounds and their targets, Probes & Drugs
Organism: Homo sapiens

PD187057: ADORA2A (cellular pActivity 4.34); ADORA3 (cellular pActivity 6.47); ADORA1 (cellular pActivity 5.35)
PD091673: ADORA2A (cellular pActivity 4.6); ADORA3 (cellular pActivity 5.35)
PD183180: ADORA2A (cellular pActivity 4.75)
PD089863: ADORA2A (cellular pActivity 5.0); ADORA1 (cellular pActivity 4.93); ADORA3 (cellular pActivity 6.28)
PD183459: ADORA2A (cellular pActivity 5.02)
PD183460: ADORA2A (cellular pActivity 5.02); ADORA1 (cellular pActivity 5.03); ADORA2B (cellular pActivity 5.77)
PD218156: ADORA2A (cellular pActivity 5.06); ADORA3 (cellular pActivity 6.3)
PD183417: ADORA2A (cellular pActivity 5.07)
PD183418: ADORA2A (cellular pActivity 5.11)
PD187248: ADORA2A (cellular pActivity 5.19); ADORA1 (cellular pActivity 6.14); ADORA3 (cellular pActivity 7.41)
Exo2: ADORA2A (cellular pActivity 5.3)
PD183272: ADORA2A (cellular pActivity 5.4); ADORA2B (cellular pActivity 5.15); ADORA1 (cellular pActivity 4.8)
PD183386: ADORA2A (cellular pActivity 5.41)
PD179795: ADORA2A (cellular pActivity 5.41); ADORA3 (cellular pActivity 5.68)
PD089869: ADORA2A (cellular pActivity 5.44); ADORA1 (cellular pActivity 5.85); ADORA3 (cellular pActivity 6.54)
PD179923: ADORA2A (cellular pActivity 5.46); ADORA3 (cellular pActivity 6.02); ADORA1 (cellular pActivity 9.3)
PD180448: ADORA2A (cellular pActivity 5.5); ADORA1 (cellular pActivity 7.6); ADORA3 (cellular pActivity 7.64)
PD042311: ADORA2A (cellular pActivity 5.51); ADORA1 (cellular pActivity 4.54)
PD242182: ADORA2A (cellular pActivity 5.55); ADORA3 (cellular pActivity 6.7)
PD183422: ADORA2A (cellular pActivity 5.64)
PD179991: ADORA2A (cellular pActivity 5.74); ADORA1 (cellular pActivity 6.55); ADORA3 (cellular pActivity 8.39)
PD187056: ADORA2A (cellular pActivity 5.77); ADORA1 (cellular pActivity 5.56); ADORA3 (cellular pActivity 7.29)
PD217927: ADORA2A (cellular pActivity 5.77); ADORA3 (cellular pActivity 5.26)
PD217807: ADORA2A (cellular pActivity 5.77); ADORA3 (cellular pActivity 6.0)
WAY-313556: ADORA2A (cellular pActivity 5.8)
PD229915: ADORA2A (cellular pActivity 5.8)
PD183276: ADORA2A (cellular pActivity 5.8); ADORA1 (cellular pActivity 5.31)
PD217973: ADORA2A (cellular pActivity 5.91)
PD183274: ADORA2A (cellular pActivity 5.96); ADORA1 (cellular pActivity 5.54); ADORA2B (cellular pActivity 6.19)
PD180187: ADORA2A (cellular pActivity 5.98); ADORA3 (cellular pActivity 6.94); ADORA1 (cellular pActivity 8.26)
PD089865: ADORA2A (cellular pActivity 6.05); ADORA1 (cellular pActivity 6.42); ADORA3 (cellular pActivity 7.86)
PD092598: ADORA2A (cellular pActivity 6.05); ADORA1 (cellular pActivity 6.42); ADORA3 (cellular pActivity 7.86)
PD179967: ADORA2A (cellular pActivity 6.08); ADORA1 (cellular pActivity 5.1); ADORA3 (biochemical pActivity 7.59; cellular pActivity 7.58)
PD218137: ADORA2A (cellular pActivity 6.3)
PD186759: ADORA2A (cellular pActivity 6.42); ADORA1 (cellular pActivity 8.2)
N-(2,6-diphenylpyrimidin-4-yl)acetamide: ADORA2A (cellular pActivity 6.45); ADORA1 (cellular pActivity 7.47); ADORA3 (cellular pActivity 8.04)
PD182921: ADORA2A (cellular pActivity 6.57)
PD180049: ADORA2A (cellular pActivity 6.57); ADORA1 (cellular pActivity 7.01); ADORA3 (cellular pActivity 8.55)
PD180185: ADORA2A (cellular pActivity 6.75); ADORA3 (cellular pActivity 8.07); ADORA1 (cellular pActivity 8.62)
PD218573: ADORA2A (cellular pActivity 6.8); ADORA2B (cellular pActivity 4.96); ADORA1 (cellular pActivity 5.85)
